Organism: Escherichia coli K-12
Source: Gene Ontology annotations
Aspect: molecular function
Evidence codes: EXP inferred from experiment; IEA electronic annotation

Genes annotated directly (1):
- yqhD (NADPH-dependent aldehyde reductase YqhD): enables, EXP PMID:18211903; IEA

GO term: allyl-alcohol dehydrogenase activity
Catalysis of the reaction: allyl alcohol + NADP+ = acrolein + H+ + NADPH.
Identifier: GO:0047655
Parent terms: is a oxidoreductase activity, acting on the CH-OH group of donors, NAD or NADP as acceptor
